# cardinal system

Organism: Danio rerio
Source: FishEnrichr library Phenotype GeneRIF Predicted zscore
Set type: genes predicted for the term from their co-expression with genes already linked to it

Genes (81):
- ackr3b (atypical chemokine receptor 3b)
- acvrl1 (activin A receptor like type 1)
- adgra2 (adhesion G protein-coupled receptor A2)
- ahr2 (aryl hydrocarbon receptor 2)
- amotl2a (angiomotin like 2a)
- aqp1a.1 (aquaporin 1 (Colton blood group) a, tandem duplicate 1)
- aqp8a.1 (aquaporin 8a, tandem duplicate 1)
- atp1b1a (ATPase Na+/K+ transporting subunit beta 1a)
- bmp10 (bone morphogenetic protein 10)
- cav1 (caveolin 1)
- ccdc80 (coiled-coil domain containing 80)
- cdh5 (cadherin 5)
- cnn2 (calponin 2)
- dhh (desert hedgehog signaling molecule)
- dlc (deltaC)
- dll4 (delta like canonical Notch ligand 4)
- dusp6 (dual specificity phosphatase 6)
- dysf (dysferlin, limb girdle muscular dystrophy 2B (autosomal recessive))
- ednraa (endothelin receptor type Aa)
- egfl7 (EGF like domain multiple 7)
- ehd1b (EH domain containing 1b)
- epas1b (endothelial PAS domain protein 1b)
- erg (ETS transcription factor ERG)
- esama (endothelial cell adhesion molecule a)
- etsrp (ETS1-related protein)
- fbn3 (fibrillin 3)
- fli1rs (Fli-1 proto-oncogene, ETS transcription factor-related sequence)
- flt1 (fms related receptor tyrosine kinase 1)
- flt4 (fms related receptor tyrosine kinase 4)
- foxc1a (forkhead box C1a)
- foxc1b (forkhead box C1b)
- frem1b (Fras1 related extracellular matrix 1b)
- gas6 (growth arrest specific 6)
- gna12a (G protein subunit alpha 12a)
- heg1 (heart development protein with EGF like domains 1)
- hey2 (hes related family bHLH transcription factor with YRPW motif 2)
- hnf1ba (HNF1 homeobox Ba)
- hspa12b (heat shock protein family A (Hsp70) member 12B)
- igf2b (insulin like growth factor 2b)
- il6st (interleukin 6 cytokine family signal transduce)
- kdr (kinase insert domain receptor (a type III receptor tyrosine kinase))
- kdrl (kinase insert domain receptor like)
- klf2b (KLF transcription factor 2b)
- klf6a (KLF transcription factor 6a)
- ldb2a (LIM domain binding 2a)
- lrp2a (low density lipoprotein receptor-related protein 2a)
- lyve1b (lymphatic vessel endothelial hyaluronic receptor 1b)
- macf1a (microtubule actin crosslinking factor 1a)
- mafba (MAF bZIP transcription factor Ba)
- mcamb (melanoma cell adhesion molecule b)
- mmp14b (matrix metallopeptidase 14b (membrane-inserted))
- msna (moesin a)
- myo18ab (myosin XVIIIA b)
- myo1cb (myosin Ic, paralog b)
- notch1b (notch receptor 1b)
- nrarpa (NOTCH regulated ankyrin repeat protein a)
- pdgfrb (platelet-derived growth factor receptor, beta polypeptide)
- pmelb (premelanosome protein b)
- ren (renin)
- rhoua (ras homolog family member Ua)
- rock2a (rho-associated, coiled-coil containing protein kinase 2a)
- scinla (scinderin like a)
- sele (selectin E)
- sfrp2 (secreted frizzled-related protein 2)
- slc26a6l1 (solute carrier family 26 member 6, like 1)
- slc4a2a (solute carrier family 4 member 2a)
- smad1 (SMAD family member 1)
- sox18 (SRY-box transcription factor 18)
- sox7 (SRY-box transcription factor 7)
- stab2 (stabilin 2)
- tek (TEK tyrosine kinase, endothelial)
- tgfb3 (transforming growth factor, beta 3)
- tie1 (tyrosine kinase with immunoglobulin-like and EGF-like domains 1)
- tjp1a (tight junction protein 1a)
- tll1 (tolloid-like 1)
- tmem88a (transmembrane protein 88 a)
- tnfrsf1a (tumor necrosis factor receptor superfamily, member 1a)
- trpv4 (transient receptor potential cation channel, subfamily V, member 4)
- urp1 (urotensin-related peptide 1)
- vclb (vinculin b)
- vgll4b (vestigial-like family member 4b)
